Disease: thalassemia
Species: Mus musculus
Database: Alliance of Genome Resources disease annotations
Description: A microcytic anemia characterized by decreased synthesis of one or more hemoglobin polypeptide chains.
Identifier: DOID:10241
Synonyms: sickle-cell thalassemia with crisis; sickle-cell thalassemia without crisis; thalassemia Hb-S disease with crisis; thalassemia Hb-S disease without crisis; thalassemias
Parent terms: is a microcytic anemia; is a hemoglobinopathy; is a genetic disease
Child terms with annotated genes: alpha thalassemia (17); beta thalassemia (33); Delta-Thalassemia (7)
Evidence codes: IEA electronic annotation; TAS traceable author statement

Associated genes (7):
- Gstm1 (glutathione S-transferase, mu 1): implicated via orthology, IEA based on GSTM1 (Hsa)
- Gstm2 (glutathione S-transferase, mu 2): implicated via orthology, IEA based on GSTM1 (Hsa)
- Gstm3 (glutathione S-transferase, mu 3): implicated via orthology, IEA based on GSTM1 (Hsa)
- Gstm6 (glutathione S-transferase, mu 6): implicated via orthology, IEA based on GSTM1 (Hsa)
- Il1b (interleukin 1 beta): marker via orthology, IEA based on IL1B (Hsa)
- Ppp1r15a (protein phosphatase 1, regulatory subunit 15A): implicated, TAS (Ppp1r15a<tm1.1Ajf>) PMID:16478986
- Tnf (tumor necrosis factor): marker via orthology, IEA based on TNF (Hsa)

Further genes annotated to more specific terms (43):
Alb, Apob, Apoe, Atrx, Bcl11a, Cfb, Col1a1, Ephb4, Gata1, Gh, Gpx1, Gsr, Gstt1, H2-Ab1, Hamp, Hamp2, Hba, Hba-a1, Hba-a2, Hbb, Hbb-b1, Hbb-b2, Hbb-bh0, Hbb-bh1, Hbb-bh2,
Hbb-bs, Hbb-bt, Hbs1l, Hfe, Hp, Igfbp3, Il1a, Il6, Ins1, Ins2, Klf1, Lbr, Mdfic, Piezo1, Pon1, Rr320, Sftpa1, Tert
